# SMARCE1

Organism: Homo sapiens
Source: Enrichr library Enrichr Submissions TF-Gene Coocurrence
Set type: genes that most often occur with a transcription factor in gene lists submitted by users
Resource: http://amp.pharm.mssm.edu/Enrichr

Genes (299):
RPL7A, MCM2, NCOA3, PKN1, TOP2A, TRA2B, GPI, YWHAG, SMC1A, XRCC6, EPRS1, EEF1A1, ADNP, SMARCB1, RAC1, ERH, HNRNPAB, SMC3, TOP1, IVNS1ABP, DDX5, MATR3, RPL35, FKBP4, ACTR2,
PTMA, STAT3, SRSF7, DHX15, RBM39, ILF3, SNRPB, TUBA1A, EGR1, ATP5F1B, MSH6, EZR, ACTB, SLC25A5, SYNCRIP, FLNB, EEF1G, TUBB4B, SET, RPL12, CIRBP, DYNLL1, FUS, HMGN1, SRSF5,
RPL14, CCT2, SMARCA2, PTBP1, RPL19, VIM, CCT7, TSC22D1, SMARCC1, SMARCC2, PNN, RPL4, RPS6, SLC38A2, PDPK1, RPS15A, PSMA7, GAPDH, RPS3, MYL6, RBBP4, HSP90B1, SMARCA5, HNRNPR, EEF2,
ENO1, ACTR3, MAT2A, RPLP0, CANX, NASP, RPS25, GNAS, PPP1CB, SERBP1, RPL13A, HNRNPM, CSE1L, NUCLEOLIN, PABPC1, RPL5, MRPS12, CSDE1, DEK, HNRNPF, CCT5, ATP5F1A, DDX21, XRCC5, CHD4,
RAN, HNRNPC, SNRPD1, CTDSP2, MARCKS, TRAF3, HDAC2, HMGB2, TCP1, MCM6, PCBP2, CBX1, PCBP1, HNRNPL, RPL26, ARID1A, RPL7, PDIA6, RPS2, SUMO2, BZW1, RPL6, PTGES3, RPS18, HSP90AA1,
PRMT1, RPS4X, GTF2I, HNRNPA0, EWSR1, SOX4, PSIP1, NOP56, PARP1, NACA, ILF2, VCP, RBMX, PPIA, SKP1, HSPH1, RPL24, CFL1, RPS24, SRSF11, RPS14, HNRNPA2B1, PRKAR1A, ITM2C, BUB3,
JUN, HNRNPH3, RBM25, SSB, HNRNPU, PXDN, YBX1, POLR1B, RSL1D1, RPS19, ANXA2, HSPA8, FUBP1, CCND1, LRIG1, KPNB1, PSAP, RPL31, PRDX1, CLTC, ATP2A2, EIF3D, YWHAZ, ARPC2, HOOK2,
TPT1, NOP58, SRSF6, DPYSL2, DDR2, SF3B1, SMC4, ANP32E, SFPQ, CDK4, NPM1, EIF4G2, PRNP, HSP90AB1, EIF4A1, TCF12, PBRM1, RPS13, GTPBP4, DDX3X, TFRC, MCM3, ALDOA, HSPA9, PKM,
KDM1A, HSPA5, RAD21, XPO1, CCT8, CTNNB1, CCT4, RPL22, CDK1, RPL23, PCNA, HIF1A, SNRPD2, RPL3, APP, HMGB1, TUBA1B, SRSF3, RPS20, DNAJA1, CALM1, HNRNPH1, HSPA4, DHX9, APEX1,
TPR, LUC7L3, ARF4, MYC, KPNA2, YWHAB, UBC, ACTL6A, NAP1L1, LMNB1, SRSF2, DDOST, NONO, TPM1, RAD23B, GDI2, PRPF40A, SSRP1, TARDBP, RACK1, RPL15, ACTG1, KIF5B, CCT6A, CBX3,
BHLHE40, YWHAE, KHDRBS1, TPM3, HNRNPD, BCLAF1, TUBB, H2AZ1, LDHA, MCM7, SRSF1, YWHAQ, HNRNPK, HNRNPA3, PA2G4, HSPE1, CCT3, RPL10A, SMARCA4, TOP2B, NUCKS1, EIF3A, TRIM28, RTN4, STMN1,
HOOK1, MYH9, AURKB, SUB1, G3BP1, HNRNPDL, ST13, HSPD1, HNRNPA1, DDX17, RPS23, MRPS7, TMPO, EIF4A2, DNMT1, RPL11, CAPRIN1, POLR1G, RBBP7, RPS9, UBE2N, EIF3E, CBX5, HDAC1
